tRNA processing
Homo sapiens, Gene Ontology annotations

The process in which a pre-tRNA molecule is converted to a mature tRNA, ready for addition of an aminoacyl group.

Identifier: GO:0008033
Synonyms: tRNA maturation
Parent terms: is a RNA processing; is a tRNA metabolic process
Child terms with annotated genes: tRNA splicing, via endonucleolytic cleavage and ligation (14); tRNA modification (98); tRNA 3'-end processing (7); mitochondrial tRNA processing (18); tRNA 5'-end processing (16)
Aspect: biological process
Evidence codes: IBA biological aspect of ancestor; IDA direct assay; IEA electronic annotation; IMP mutant phenotype; NAS non-traceable author statement; TAS traceable author statement

Genes annotated directly (9):
- AARS1 (alanyl-tRNA synthetase 1): involved in, TAS PMID:7654687
- THG1L (tRNA-histidine guanylyltransferase 1 like): involved in, IDA PMID:21059936; IEA
- TRMT1L (tRNA methyltransferase 1L): involved in, IEA; IBA
- FARS2 (phenylalanyl-tRNA synthetase 2, mitochondrial): involved in, IDA PMID:10329163
- RPP30 (ribonuclease P/MRP subunit p30): involved in, IEA; IBA
- KARS1 (lysyl-tRNA synthetase 1): involved in, NAS PMID:10952987
- SSB (small RNA binding exonuclease protection factor La): involved in, IMP PMID:17308035; IBA
- TRMT1 (tRNA methyltransferase 1): involved in, IEA; IBA
- ADAT1 (adenosine deaminase tRNA specific 1): involved in, IMP PMID:10430867; IBA

Genes annotated directly: involved in, IBA (4):
TSEN2, POP7, RPP21, TRDMT1

Genes annotated directly: involved in, IEA (24):
- TSLIG1 (tRNA splicing ligase complex subunit 1)
- Homo sapiens (human) ribonuclease P RNA component H1
- Homo sapiens (human) HSALNT0375533
- DUS1L (dihydrouridine synthase 1 like)
- Homo sapiens (human) HSALNT0375532
- FTSJ1 (FtsJ RNA 2'-O-methyltransferase 1)
- PRORP (protein only RNase P catalytic subunit)
- POP5 (POP5 ribonuclease P/MRP subunit)
- ELAC2 (elaC ribonuclease Z 2)
- POP4 (POP4 ribonuclease P/MRP subunit)
- RPPH1 (ribonuclease P RNA component H1)
- DUS3L (dihydrouridine synthase 3 like)
- TYW1 (tRNA-yW synthesizing protein 1 homolog)
- TRMT10C (tRNA methyltransferase 10C, mitochondrial RNase P subunit)
- TRMU (tRNA mitochondrial 2-thiouridylase)
- TRIT1 (tRNA isopentenyltransferase 1)
- RPP14 (ribonuclease P/MRP subunit p14)
- TRMT13 (tRNA methyltransferase 13)
- Homo sapiens (human) ncRNA
- DUS2 (dihydrouridine synthase 2)
- CTU1 (cytosolic thiouridylase subunit 1)
- MTO1 (mitochondrial tRNA translation optimization 1)
- DUS4L (dihydrouridine synthase 4 like)
- TYW1B (tRNA-yW synthesizing protein 1 homolog B)

Complexes and other annotated entities (8):
- LHRI_LNC2041.1: involved in, IEA
- non-protein coding lnc-CCNB1IP1-1:4: involved in, IEA
- LHRI_LNC2040.2: involved in, IEA
- HSALNT0079946: involved in, IEA
- non-coding RNA: involved in, IEA
- non-protein coding lnc-PDGFC-1:1: involved in, IEA
- non-protein coding lnc-CCNB1IP1-1:5: involved in, IEA
- ribonuclease P RNA component H1 (ENSG00000291788.1): involved in, IEA

Further genes annotated to more specific terms (99):
TARBP1, METTL8, DDX1, ELP4, TYW5, TRMT10B, QTRT2, TRMT112, ELAC1, RPUSD2, ADAT3, METTL6, URM1, WDR4, GON7, LCMT2, THUMPD2, PUS3, YRDC, RPP38, TRMT61A, CTU2, TSEN15, TRMT44, TSLIG3B,
ALKBH8, PTCD1, ELP2, TYW3, PUS1, TRPT1, THUMPD3, TSLIG3A, THUMPD1, BCDIN3D, RPP40, PUSL1, TYW2, MOCS3, CDKAL1, TSLIG2, TRMT6, TSEN54, ELP3, NSUN6, MTFMT, TRMT10A, DALRD3, METTL2A, OSGEP,
TRUB1, TRMT9B, CDK5RAP1, HSD17B10, RPP25, PUS10, OSGEPL1, RPP25L, QTMAN, KTI12, DTWD1, RPUSD1, TPRKB, METTL1, SARS1, ELP6, ALKBH1, MPST, NAT10, GTPBP3, SEPSECS, TSEN34, POP1, METTL2B, DTWD2,
NSUN3, TRMT61B, SLC35F2, DPH3, ELP1, RPUSD4, RTCB, ANKRD16, ELP5, TRMT5, RTRAF, TRNT1, TRMO, THADA, TRUB2, QTRT1, PYROXD1, ADAT2, CLP1, NSUN2, QTGAL, WDR6, PUS7, QNG1
